# recombinational repair

Organism: Saccharomyces cerevisiae S288C
Source: Gene Ontology annotations
Aspect: biological process
Evidence codes: IBA biological aspect of ancestor; IDA direct assay; IEA electronic annotation; IGI genetic interaction; IMP mutant phenotype; IPI physical interaction; NAS non-traceable author statement

A DNA repair process that involves the exchange, reciprocal or nonreciprocal, of genetic material between the broken DNA molecule and a homologous DNA region.

Genes annotated directly (19):
- CSM2 (Csm2p): involved in, IGI with TOP3 PMID:15654096; IGI with RAD52 PMID:15654096; IGI with SGS1 PMID:15654096; IMP PMID:23575680; 1 more
- DDC1 (Ddc1p): involved in, IDA PMID:16840526; IGI with DPB11 PMID:16840526; IEA
- DOT1 (histone methyltransferase DOT1): involved in, IGI with RAD52 PMID:17267293; IMP PMID:17267293
- DPB11 (protein kinase activating protein DPB11): involved in, IDA PMID:16840526; IGI with RAD52 PMID:16840526
- HMI1 (ATP-dependent 3'-5' DNA helicase): involved in, IBA
- MGM101 (Mgm101p): involved in, IBA
- MMS1 (Mms1p): involved in, IMP PMID:18321796
- MMS22 (Mms22p): involved in, IMP PMID:18321796
- MPH1 (3'-5' DNA helicase): involved in, IMP PMID:19995966
- PDS1 (securin): involved in, IGI with RAD51 PMID:15533838; IGI with RAD9 PMID:15533838; IMP PMID:15533838
- PSY3 (Psy3p): involved in, IGI with TOP3 PMID:15654096; IGI with SGS1 PMID:15654096; IMP PMID:23575680; IEA
- RAD50 (MRX complex DNA-binding subunit): involved in, IEA
- SHU1 (Shu1p): involved in, IGI with TOP3 PMID:15654096; IGI with RAD52 PMID:15654096; IGI with SGS1 PMID:15654096; IMP PMID:23575680
- SHU2 (Shu2p): involved in, IGI with TOP3 PMID:15654096; IGI with SGS1 PMID:15654096; IMP PMID:23575680
- SMC5 (DNA repair ATPase SMC5): involved in, IPI with MPH1 PMID:19995966
- SRS2 (DNA helicase SRS2): involved in, IBA
- SWR1 (chromatin-remodeling protein SWR1): involved in, IMP PMID:31533921
- YKU70 (ATP-dependent DNA helicase YKU70): involved in, NAS PMID:17351632
- YKU80 (ATP-dependent DNA helicase YKU80): involved in, NAS PMID:17351632

Complexes and other annotated entities (1):
- Ku70:Ku80 complex: involved in, NAS PMID:17351632

Further genes annotated to more specific terms (114):
- RAD1 (ssDNA endodeoxyribonuclease RAD1)
- RDH54 (DNA-dependent ATPase RDH54)
- HST4 (NAD-dependent histone deacetylase HST4)
- PIF1 (DNA helicase PIF1)
- CDC7 (serine/threonine protein kinase CDC7)
- AHC1 (Ahc1p)
- RMI1 (Rmi1p)
- RFA2 (Rfa2p)
- CTF4 (chromatin-binding protein CTF4)
- SNF12 (Snf12p)
- MCM3 (MCM DNA helicase complex subunit MCM3)
- PSF2 (DNA replication protein PSF2)
- SNF5 (Snf5p)
- CTI6 (Cti6p)
- ESC2 (Esc2p)
- MCM4 (MCM DNA helicase complex subunit MCM4)
- MCM5 (MCM DNA helicase complex subunit MCM5)
- RTT109 (H3 histone acetyltransferase RTT109)
- SEM1 (proteasome regulatory particle lid subunit SEM1)
- IRC9 (Irc9p)
- MUS81 (Mus81p)
- BUB3 (Bub3p)
- DOT6 (Dot6p)
- SLD2 (Sld2p)
- VPS1 (dynamin-like GTPase VPS1)
- BFA1 (Bfa1p)
- RAD57 (putative DNA-dependent ATPase RAD57)
- SLD5 (DNA replication protein SLD5)
- PHO85 (cyclin-dependent serine/threonine-protein kinase PHO85)
- SMC3 (cohesin subunit SMC3)
- RAD59 (Rad59p)
- CTF18 (Ctf18p)
- RFA1 (replication factor A subunit protein RFA1)
- SLT2 (mitogen-activated serine/threonine-protein kinase SLT2)
- VPS41 (Vps41p)
- RSC2 (Rsc2p)
- SLD3 (Sld3p)
- LRS4 (Lrs4p)
- NSE1 (Smc5-Smc6 complex subunit NSE1)
- BUB2 (Bub2p)
- MMS21 (SUMO ligase MMS21)
- SDC1 (Sdc1p)
- IRC20 (E3 ubiquitin-protein ligase IRC20)
- SMC6 (DNA repair protein SMC6)
- MCM2 (MCM DNA helicase complex subunit MCM2)
- DOA1 (Doa1p)
- ELG1 (Elg1p)
- MEC3 (Mec3p)
- TOP3 (DNA topoisomerase 3)
- VPS28 (ESCRT-I subunit protein VPS28)
- EAF1 (Eaf1p)
- SGS1 (ATP-dependent DNA helicase SGS1)
- CST9 (SUMO ligase CST9)
- MEI5 (Mei5p)
- DMC1 (recombinase DMC1)
- ADA2 (chromatin-binding transcription regulator ADA2)
- ULS1 (translocase ULS1)
- RAD52 (recombinase RAD52)
- VAM7 (Vam7p)
- NUM1 (Num1p)
- UME1 (Ume1p)
- WSS1 (metalloendopeptidase WSS1)
- PPH3 (phosphoprotein phosphatase PP4 catalytic subunit PPH3)
- SCC2 (cohesin-loading factor complex subunit SCC2)
- RPD3 (histone deacetylase RPD3)
- CBF1 (Cbf1p)
- VPS25 (ESCRT-II subunit protein VPS25)
- SAE2 (ssDNA endodeoxyribonuclease SAE2)
- NSE4 (Smc5-Smc6 complex subunit NSE4)
- SAE3 (Sae3p)
- SLX1 (endonuclease)
- RTT105 (Rtt105p)
- RFA3 (Rfa3p)
- CHD1 (chromatin-remodeling ATPase CHD1)
- SNF6 (Snf6p)
- XRS2 (Xrs2p)
- MCD1 (kleisin alpha)
- VPS4 (AAA family ATPase VPS4)
- CDC45 (DNA replication initiation factor CDC45)
- RAD51 (recombinase RAD51)
- MCM6 (MCM DNA helicase complex subunit MCM6)
- PSF3 (DNA replication protein PSF3)
- VPS3 (CORVET complex subunit VPS3)
- KRE29 (Smc5-Smc6 complex subunit KRE29)
- BUB1 (protein kinase BUB1)
- ARP1 (actin-related protein 1)
- ECM11 (Ecm11p)
- RAD54 (DNA-dependent ATPase RAD54)
- NSE3 (Smc5-Smc6 complex subunit NSE3)
- POL32 (DNA polymerase delta subunit POL32)
- NSE5 (Smc5-Smc6 complex subunit NSE5)
- SNF8 (ESCRT-II subunit protein SNF8)
- RAD6 (E2 ubiquitin-conjugating protein RAD6)
- TAH11 (Tah11p)
- IRC4 (Irc4p)
- VPS20 (ESCRT-III subunit protein VPS20)
- RAD55 (putative DNA-dependent ATPase RAD55)
- SLX4 (Slx4p)
- SOK2 (Sok2p)
- HST3 (NAD-dependent histone deacetylase HST3)
- MCM10 (Mcm10p)
- SLG1 (Slg1p)
- BRE1 (E3 ubiquitin-protein ligase BRE1)
- DUF1 (Duf1p)
- MCM7 (DNA replication licensing factor MCM7)
- REV3 (DNA-directed DNA polymerase)
- SAP30 (Sap30p)
- PDR10 (ATP-binding cassette multidrug transporter PDR10)
- PSF1 (DNA replication protein PSF1)
- MRE11 (MRX complex nuclease subunit)
- ZIP1 (Zip1p)
- NUP188 (Nup188p)
- MAD2 (spindle checkpoint protein MAD2)
- JNM1 (Jnm1p)

Identifier: GO:0000725
Parent terms: is a DNA repair; is a DNA recombination
Child terms with annotated genes: double-strand break repair via homologous recombination (125); mitochondrial double-strand break repair via homologous recombination (4)
